ZNF674 (zinc finger protein 674)
Homo sapiens, ChEA3 tissue library, prostate

Content: genes co-expressed with the factor in samples of this tissue

Co-expressed genes (300):
ZNF788P, ZNF713, TRIM72, C2orf81, ZNF766, KIF6, IKZF3, ZNF382, ZNF791, SLC28A2, ZNF556, ZBTB8A, ZNF70, DNAAF1, SLC60A2, PCDHB1, BCAS4, C5AR2, GPR155, FAM227A, ZNF665, SAG, TMEM266, TRMT9B, CACNA1A,
AMD1P4, ZNF829, ZNF557, WDR31, PGBD4, ZBTB8B, ZNF554, CFAP92, CTCFL, LRRC57, NKAP, SLC7A14, PTGES3L, ZNF570, TCF23, CA5A, CRYBB2P1, ABCC9, ZNF611, FOXL2NB, ORAI2, NEK5, PLA2G4C, ANKS4B, ZNF506,
ZNF527, TRMT10B, OR7D2, ZNF785, AC156455.2, CACNG8, ZNF546, CCR4, NIBAN3, P2RX5-TAX1BP3, SGK3, RP11-307A17.2, RP11-44D5.1, ZFP82, RAD51D, NMNAT1, FAM221A, HERC2P8, MTO1, RPP14, ABRAXAS1, ZNF566, ZNF8, ZNF101, ZNF793,
TMEM192, HERC2P5, ZNF347, MEFV, ZNF850, ZNF268, ZNF667, MRPS17P1, TSLIG3C, ZNF44, KIR3DX1, TLCD2, PDE4C, TSPAN10, ZNF383, LRTOMT, ZNF273, ZKSCAN3, C5AR1, MORN3, ZC3H12D, ZNF891, RNFT2, PAAF1, RP11-551L14.4,
DISP2, NPFFR1, CYB5R5, RNF125, RP11-111M22.2, ZNF234, TYW5, CTD-2521M24.4, SLC25A16, DDX25, ZNF774, CTD-2026D20.3, DMAC2L, GEMIN6, ZNF431, NANOG, SLC2A11, DLEU1, AP4S1, SPATA17, RPS6KA5, CFAP97D1, PRR19, ZSCAN5A, LINC02210,
FCAR, GABPB2, ZFP14, ZNF568, DNAAF4, COL28A1, PRXL2C, RP5-1000K24.2, ACTR3C, ZNF284, MLANA, USHBP1, ACSBG1, CCL22, FAAP24, THAP6, SLC27A5, MOBP, ZNF200, GPR82, HYKK, GPR137C, TMEM116, CCNB3P1, TRIM73,
FRRS1L, TCEANC2, ABHD18, CRPPA, ZNF396, SLC35E3, CORIN, HINFP, ZNF660, FFAR2, ZBTB25, RRP8, RP11-15G8.1, ATP1A4, HCAR1, NQO2, ZDHHC15, MYO15A, CTD-2245F17.3, GFOD2, SLC26A8, RRN3P3, GPLD1, LYPD5, SLC14A2,
ZNF283, KLHL6, SFXN2, ZNF426, LCTL, DNAL1, STAG3L2, DRC8, WHAMMP3, CHRNA7, ASPA, ZNF567, ZC3H6, ZNF169, CDC20B, ZNF548, ESR2, DCDC1, SREK1, PCBD2, ACBD7, ABHD1, ACKR2, RPL32P3, RP11-286N22.8,
GVQW1, ZNF329, FAM47E, ZNF549, RILPL1, DAPK2, LRRC74B, LRMDA, CYP20A1, DNAJC18, PPIL6, RP11-74M13.4, PIPOX, RP11-586D19.1, PDZD7, RP11-1016B18.1, GPALPP1, TAF8, SLC24A4, SLC25A53, ADH4, PCDHA4, CCDC30, SLC1A6, TEX9,
ZNF333, ZNF26, LAIR1, RP11-484L7.2, ZNF19, IL12RB1, RBM22P2, DHODH, IYD, IDO2, KLHL33, GTF2IRD2, ALG14, TMEM236, CHST12, ZNF519, ERCC4, ZNF85, ATAD2B, NLRC3, ZNF90, AGO3, OLA1P3, C4orf36, ZNF320,
ITK, TRAPPC2, SVOP, HYPK, LTO1, ZNF470, ZNF37A, SLC25A45, MACROD2, ARL10, POLR1G, KCTD19, OPHN1, ATP6V0A2, CPEB3, TERB1, ZNF562, SPRYD4, ANKLE1, VTI1A, PDE6A, MBD5, NSRP1, ZNF844, SANBR,
IBA57, EFCAB11, RP11-455G16.1, ATCAY, SCRG1, SSTR2, HELB, SPN, RP11-2I17.1, ABCB5, SCIMP, CSF2RA, MCF2L2, TMC2, STRC, SCAND2P, SLITRK5, CHST6, PLEKHA5, ETFBKMT, CCDC66, ZNF529, XKR4, PRAM1, SPINK9
